GO term: fast-twitch skeletal muscle fiber contraction
Species: Xenopus tropicalis
Database: Gene Ontology annotations
Description: A process in which force is generated within fast-twitch skeletal muscle tissue, resulting in a change in muscle geometry. Force generation involves a chemo-mechanical energy conversion step that is carried out by the actin/myosin complex activity, which generates force through ATP hydrolysis. The fast-twitch skeletal muscle is characterized by fast time parameters, high force development and fatiguability.
Identifier: GO:0031443
Synonyms: fast-twitch skeletal fiber contraction; fast-twitch skeletal fibre contraction; fast-twitch skeletal muscle fibre contraction; fast-twitch skeletal myofiber contraction; fast-twitch skeletal myofibre contraction
Parent terms: is a twitch skeletal muscle contraction
Aspect: biological process
Evidence codes: IBA biological aspect of ancestor

Genes annotated directly (1):
- synm (synemin): involved in, IBA
